chr18 60953873 60958140
Mus musculus, miEAA, miRBase Cluster precursor

microRNAs (2):
- mmu-mir-6982
- mmu-mir-7220
